Organism: Homo sapiens
Source: Probes & Drugs

Targets (9):
- AKT1 (AKT serine/threonine kinase 1): covalent
- AURKA (aurora kinase A): covalent
- CDK2 (cyclin dependent kinase 2): covalent
- CYA: covalent; biochemical pActivity 6.16
- GSK3B (glycogen synthase kinase 3 beta): covalent
- IKBKB (inhibitor of nuclear factor kappa B kinase subunit beta): covalent
- LCK (LCK proto-oncogene, Src family tyrosine kinase): covalent
- MAP3K7 (mitogen-activated protein kinase kinase kinase 7): covalent
- MAPK14 (mitogen-activated protein kinase 14): covalent

Compound: PD135356
